Organism: Canis lupus familiaris
Source: Gene Ontology annotations
Aspect: biological process
Evidence codes: IEA electronic annotation

Genes annotated directly (1):
- CHRD (chordin): involved in, IEA

GO term: mesenchymal cell fate commitment
The process in which a cell becomes committed to become a mesenchymal cell.
Identifier: GO:0014030
Parent terms: is a cell fate commitment; part of mesenchymal cell differentiation
